Gene set: Atrioventricular Septal Defect MP:0010412
Species: Mus musculus
Database: Enrichr library MGI Mammalian Phenotype Level 4 2024
Set type: genes associated with a phenotype
Resource: http://www.informatics.jax.org/

Genes (65):
- Kctd15 (potassium channel tetramerisation domain containing 15)
- Ap2b1 (adaptor-related protein complex 2, beta 1 subunit)
- Tmem67 (transmembrane protein 67)
- Tbc1d32 (TBC1 domain family, member 32)
- Plxnd1 (plexin D1)
- Nkx2-5 (NK2 homeobox 5)
- Megf8 (multiple EGF-like-domains 8)
- Fuz (fuzzy planar cell polarity protein)
- Pdzk1 (PDZ domain containing 1)
- Pds5a (PDS5 cohesin associated factor A)
- Ccdc39 (coiled-coil domain containing 39)
- Prdm1 (PR domain containing 1, with ZNF domain)
- Wdpcp (WD repeat containing planar cell polarity effector)
- Anks6 (ankyrin repeat and sterile alpha motif domain containing 6)
- Mmp21 (matrix metallopeptidase 21)
- Snx17 (sorting nexin 17)
- Cfc1 (cryptic, EGF-CFC family member 1)
- Brd2 (bromodomain containing 2)
- Nr1d2 (nuclear receptor subfamily 1, group D, member 2)
- Smarca4 (SWI/SNF related, matrix associated, actin dependent regulator of chromatin, subfamily a, member 4)
- Pepd (peptidase D)
- Dnah11 (dynein, axonemal, heavy chain 11)
- Pitx2 (paired-like homeodomain transcription factor 2)
- Fgf15 (fibroblast growth factor 15)
- Gata4 (GATA binding protein 4)
- Dnaaf4 (dynein axonemal assembly factor 4)
- Qsox1 (quiescin Q6 sulfhydryl oxidase 1)
- Lama5 (laminin, alpha 5)
- Nxn (nucleoredoxin)
- Mosmo (modulator of smoothened)
- Bcas3 (BCAS3 microtubule associated cell migration factor)
- Mapk7 (mitogen-activated protein kinase 7)
- Psme4 (proteasome (prosome, macropain) activator subunit 4)
- Ift25 (intraflagellar transport 25)
- Ift74 (intraflagellar transport 74)
- Kat6a (K(lysine) acetyltransferase 6A)
- Tll1 (tolloid-like)
- Zbtb14 (zinc finger and BTB domain containing 14)
- Ift140 (intraflagellar transport 140)
- Cc2d2a (coiled-coil and C2 domain containing 2A)
- C1ORF127
- Evl (Ena-vasodilator stimulated phosphoprotein)
- Ndst1 (N-deacetylase/N-sulfotransferase (heparan glucosaminyl) 1)
- Nat8 (N-acetyltransferase 8 (GCN5-related))
- Adamts6 (ADAM metallopeptidase with thrombospondin type 1 motif 6)
- Dnai1 (dynein axonemal intermediate chain 1)
- Cybb (cytochrome b-245, beta polypeptide)
- Tgfb2 (transforming growth factor, beta 2)
- Nek8 (NIMA (never in mitosis gene a)-related expressed kinase 8)
- Pdgfrb (platelet derived growth factor receptor, beta polypeptide)
- Bicc1 (BicC family RNA binding protein 1)
- Dock1 (dedicator of cytokinesis 1)
- Robo1 (roundabout guidance receptor 1)
- Myh10 (myosin, heavy polypeptide 10, non-muscle)
- Ptpn11 (protein tyrosine phosphatase, non-receptor type 11)
- Bmpr2 (bone morphogenetic protein receptor type 2)
- Foxj1 (forkhead box J1)
- Pcnt (pericentrin (kendrin))
- Wnt5a (WNT family member 5A)
- Dnah5 (dynein, axonemal, heavy chain 5)
- Kif7 (kinesin family member 7)
- Ift172 (intraflagellar transport 172)
- Lrp1 (low density lipoprotein receptor-related protein 1)
- Trappc10 (trafficking protein particle complex 10)
- Pkd2 (polycystin 2, transient receptor potential cation channel)
